Gene set: PMC4521181-oncsis201520x8.pdf-99-FYN FYN
Species: Homo sapiens
Database: Enrichr library Rummagene kinases
Study: PMC4521181
Set type: gene sets mined from supplementary tables of open-access papers
Resource: https://rummagene.com/

Genes (83):
ACTG2, ADAMTS16, ADIG, ADORA2B, AHI1, ALOXE3, ATP2A2, BANP, BCAT2, BECN1, BST1, CA1, CADM2, CCDC116, CES4A, CFAP251, CHRNA9, CWC25, CYTH4, DCAF1, DDB2, DHX16, DMTF1, EHF, EME1,
EN1, ENPP3, ETS2, EYA3, FBXO24, FCGBP, GALNT2, HMGB3, IGSF6, KBTBD4, L1CAM, LHFPL2, MAN2C1, MRPS18B, MYBPC2, NIPSNAP1, NKIRAS1, NPR1, OR10C1, PHKA2, PPIG, PPP1R15B, PPP1R18, PRDM11, RETREG2,
SHKBP1, SLA2, SLC25A22, SLC30A5, SPATS2L, SRMS, SRSF8, ST18, STAB1, SUPV3L1, TAF5, TBC1D2B, TBX10, TCEAL1, TCP11, THTPA, TMTC3, TRMT2A, TUBGCP6, VIPR1, VPS11, ZBTB33, ZIK1, ZNF117, ZNF490,
ZNF595, ZNF708, ZNF716, ZNF718, ZNF726, ZNF728, ZNF732, ZNF90
